Organism: Candida albicans SC5314
Source: Gene Ontology annotations
Aspect: biological process
Evidence codes: IEA electronic annotation

Genes annotated directly (3):
- ZRC1: acts upstream of or within, IEA
- GSH2 (glutathione synthase): acts upstream of or within, IEA
- YCF1 (ATP-binding cassette glutathione S-conjugate transporter): acts upstream of or within, IEA

GO term: cellular detoxification of cadmium ion
Any process that reduces or removes the toxicity of cadmium cations in a cell. These include transport of cadmium cations away from sensitive areas and to compartments or complexes whose purpose is sequestration.
Identifier: GO:0098849
Parent terms: is a detoxification of cadmium ion; is a cellular detoxification of metal ion; part of cellular response to cadmium ion
